Organism: Homo sapiens
Source: Harmonizome dataset GO Biological Process Annotations 2023
Set type: biological process
Association: gene-biological process associations from curated gene annotations
Measurement: association by literature curation

Genes (10):
- HEXA (hexosaminidase subunit alpha)
- NEU1 (neuraminidase 1)
- GM2A (ganglioside GM2 activator)
- LCT (lactase)
- GBA3 (glucosylceramidase beta 3 (gene/pseudogene))
- NEU4 (neuraminidase 4)
- GLA (galactosidase alpha)
- NEU2 (neuraminidase 2)
- NEU3 (neuraminidase 3)
- HEXB (hexosaminidase subunit beta)

Gene list: glycosphingolipid catabolic process
The chemical reactions and pathways resulting in the breakdown of glycosphingolipid, a compound with residues of sphingoid and at least one monosaccharide. (Gene Ontology, GO_0046479)
Link: http://amigo.geneontology.org/amigo/term/GO_0046479
